# Rap1 signaling pathway

Organism: Mus musculus
Source: miEAA, KEGG mature

microRNAs (274):
mmu-miR-342-3p, mmu-miR-1187, mmu-miR-669a-3p, mmu-miR-1195, mmu-miR-3106-5p, mmu-miR-467f, mmu-miR-3082-5p, mmu-miR-3064-5p, mmu-miR-1251-5p, mmu-miR-297a-5p, mmu-miR-882, mmu-miR-362-3p, mmu-miR-344f-3p, mmu-miR-3473a, mmu-miR-377-3p, mmu-miR-429-3p, mmu-miR-499-5p, mmu-miR-451a, mmu-miR-466j, mmu-miR-494-3p, mmu-miR-703, mmu-miR-17-3p, mmu-miR-466l-3p, mmu-miR-204-5p, mmu-miR-669b-5p,
mmu-miR-3095-5p, mmu-miR-3470a, mmu-miR-187-3p, mmu-miR-3470b, mmu-miR-93-5p, mmu-miR-1b-5p, mmu-miR-466c-3p, mmu-miR-30b-5p, mmu-miR-193b-3p, mmu-miR-410-3p, mmu-miR-1981-5p, mmu-miR-3088-3p, mmu-miR-712-5p, mmu-miR-466a-3p, mmu-miR-143-3p, mmu-miR-466q, mmu-miR-15a-5p, mmu-miR-374c-5p, mmu-miR-1968-5p, mmu-miR-5113, mmu-miR-762, mmu-miR-301b-3p, mmu-miR-148b-3p, mmu-miR-876-5p, mmu-miR-362-5p,
mmu-miR-539-3p, mmu-miR-3471, mmu-miR-3100-5p, mmu-miR-466b-3p, mmu-miR-466i-3p, mmu-miR-142a-3p, mmu-miR-7a-2-3p, mmu-miR-124-5p, mmu-miR-706, mmu-miR-3090-5p, mmu-miR-3089-5p, mmu-miR-543-3p, mmu-miR-208a-5p, mmu-miR-3074-2-3p, mmu-miR-466n-5p, mmu-miR-466d-3p, mmu-miR-1264-3p, mmu-miR-760-5p, mmu-miR-126a-3p, mmu-miR-1960, mmu-miR-30d-5p, mmu-miR-129-2-3p, mmu-miR-329-3p, mmu-miR-133a-3p, mmu-miR-1971,
mmu-miR-1898, mmu-miR-511-5p, mmu-miR-342-5p, mmu-miR-216b-5p, mmu-miR-466f-3p, mmu-miR-346-3p, mmu-miR-466l-5p, mmu-miR-203-5p, mmu-miR-148a-3p, mmu-miR-672-3p, mmu-miR-713, mmu-miR-466a-5p, mmu-miR-29a-3p, mmu-miR-346-5p, mmu-miR-149-5p, mmu-miR-136-5p, mmu-miR-1192, mmu-miR-5135, mmu-miR-9-5p, mmu-miR-466p-5p, mmu-miR-216a-5p, mmu-miR-3072-3p, mmu-miR-669c-3p, mmu-miR-450b-3p, mmu-miR-669n,
mmu-miR-466h-5p, mmu-miR-200a-3p, mmu-miR-29b-1-5p, mmu-miR-680, mmu-miR-103-3p, mmu-miR-222-3p, mmu-miR-298-5p, mmu-miR-223-3p, mmu-miR-152-3p, mmu-miR-31-5p, mmu-miR-141-3p, mmu-miR-7a-1-3p, mmu-miR-466m-3p, mmu-miR-883b-3p, mmu-miR-7042-5p, mmu-miR-207, mmu-miR-34b-5p, mmu-miR-683, mmu-miR-5098, mmu-miR-412-3p, mmu-miR-873a-5p, mmu-miR-155-5p, mmu-miR-290a-5p, mmu-miR-1896, mmu-miR-151-5p,
mmu-miR-221-3p, mmu-miR-665-3p, mmu-miR-466i-5p, mmu-miR-467g, mmu-miR-425-5p, mmu-miR-182-5p, mmu-miR-339-5p, mmu-miR-434-3p, mmu-miR-297c-5p, mmu-miR-185-5p, mmu-miR-590-3p, mmu-miR-10a-5p, mmu-miR-320-3p, mmu-let-7e-5p, mmu-miR-24-3p, mmu-miR-126a-5p, mmu-miR-3086-3p, mmu-miR-330-5p, mmu-miR-466k, mmu-miR-466n-3p, mmu-miR-343, mmu-miR-30a-5p, mmu-miR-466e-5p, mmu-miR-3572-3p, mmu-miR-466f,
mmu-miR-677-5p, mmu-miR-3102-5p, mmu-miR-511-3p, mmu-miR-741-3p, mmu-miR-1a-3p, mmu-miR-744-5p, mmu-miR-694, mmu-miR-20b-5p, mmu-miR-3057-3p, mmu-miR-504-5p, mmu-miR-5116, mmu-miR-369-3p, mmu-miR-743b-3p, mmu-miR-106b-5p, mmu-miR-200b-3p, mmu-miR-3098-3p, mmu-miR-7b-5p, mmu-miR-466d-5p, mmu-miR-5101, mmu-miR-129-1-3p, mmu-miR-107-3p, mmu-miR-1894-5p, mmu-miR-1199-5p, mmu-miR-551b-3p, mmu-miR-541-5p,
mmu-miR-297b-5p, mmu-miR-669a-3-3p, mmu-miR-381-3p, mmu-miR-181a-5p, mmu-miR-106a-5p, mmu-miR-344d-3p, mmu-miR-134-5p, mmu-miR-19b-3p, mmu-miR-3087-3p, mmu-miR-150-5p, mmu-miR-3085-3p, mmu-miR-384-5p, mmu-miR-690, mmu-miR-466e-3p, mmu-miR-1953, mmu-miR-3090-3p, mmu-miR-26a-5p, mmu-miR-378a-3p, mmu-miR-18a-5p, mmu-miR-669f-3p, mmu-miR-1958, mmu-miR-495-3p, mmu-miR-3065-5p, mmu-miR-743a-3p, mmu-miR-20a-5p,
mmu-miR-3108-5p, mmu-let-7b-5p, mmu-miR-10b-5p, mmu-miR-34a-5p, mmu-miR-30c-5p, mmu-miR-1943-5p, mmu-miR-29b-3p, mmu-miR-692, mmu-miR-337-3p, mmu-miR-190a-5p, mmu-miR-129-5p, mmu-miR-206-3p, mmu-miR-669o-3p, mmu-miR-22-5p, mmu-miR-5127, mmu-miR-292a-5p, mmu-miR-2183, mmu-miR-883a-3p, mmu-miR-16-5p, mmu-miR-210-3p, mmu-miR-211-5p, mmu-miR-200c-3p, mmu-miR-124-3p, mmu-miR-21a-5p, mmu-miR-881-3p,
mmu-miR-146a-5p, mmu-miR-139-5p, mmu-miR-3110-5p, mmu-miR-30e-5p, mmu-miR-466m-5p, mmu-miR-1906, mmu-miR-384-3p, mmu-miR-374b-5p, mmu-miR-878-5p, mmu-miR-1198-5p, mmu-miR-3100-3p, mmu-miR-340-5p, mmu-miR-1983, mmu-miR-96-3p, mmu-miR-709, mmu-miR-539-5p, mmu-miR-804, mmu-miR-29c-3p, mmu-miR-224-5p, mmu-miR-203-3p, mmu-miR-199a-3p, mmu-miR-669m-5p, mmu-miR-883a-5p, mmu-miR-463-3p, mmu-miR-338-3p,
mmu-miR-101a-3p, mmu-miR-5125, mmu-miR-466o-3p, mmu-miR-466p-3p, mmu-miR-7229-3p, mmu-miR-345-3p, mmu-miR-1942, mmu-miR-145a-5p, mmu-miR-3473c, mmu-miR-324-3p, mmu-miR-296-3p, mmu-miR-214-3p, mmu-miR-219a-5p, mmu-miR-297b-3p, mmu-miR-758-3p, mmu-miR-433-3p, mmu-miR-5100, mmu-miR-205-5p, mmu-miR-17-5p, mmu-miR-759, mmu-miR-376c-3p, mmu-miR-669m-3p, mmu-miR-344e-3p, mmu-miR-3968
